Organism: Drosophila melanogaster
Source: Gene Ontology annotations
Aspect: biological process
Evidence codes: IGI genetic interaction; IMP mutant phenotype

Genes annotated directly (8):
- Bsg (Basigin): involved in, IMP PMID:15928045
- jar (jaguar): involved in, IMP PMID:7790355
- klar (klarsicht): involved in, IGI with Msp300 PMID:22927463
- koi (klaroid): involved in, IMP PMID:22927463; IMP PMID:29689197
- Lis-1 (Lissencephaly-1): involved in, IMP PMID:10559989
- Msp300 (Muscle-specific protein 300 kDa): involved in, IGI with klar PMID:22927463; IMP PMID:29689197
- nudC (nudC): involved in, IMP PMID:26490864
- nudE (nudE): involved in, IMP PMID:26490864

Further genes annotated to more specific terms (46):
- AGO2 (Argonaute 2)
- alphaTub67C (alpha-Tubulin at 67C)
- Apc2 (Adenomatous polyposis coli 2)
- Arp1 (Actin-related protein 1)
- Arp10 (Actin-related protein 10)
- asp (abnormal spindle)
- asun (asunder)
- BicD (Bicaudal D)
- btv (beethoven)
- CG31251 (uncharacterized protein)
- CG7744 (uncharacterized protein)
- cnc (cap-n-collar)
- Cp190 (Centrosomal protein 190kD)
- cpa (capping protein alpha)
- cpb (capping protein beta)
- DCTN1-p150 (Dynactin 1, p150 subunit)
- DCTN2-p50 (Dynactin 2, p50 subunit)
- DCTN3-p24 (Dynactin 3, p24 subunit)
- DCTN4-p62 (Dynactin 4, p62 subunit)
- DCTN5-p25 (Dynactin 5, p25 subunit)
- DCTN6-p27 (Dynactin 6, p27 subunit)
- Dhc64C (Dynein heavy chain 64C)
- Dhc98D (Dynein heavy chain at 89D)
- Dred (Dctn1-related)
- egl (egalitarian)
- ens (ensconsin)
- faf (fat facets)
- flw (flapwing)
- gammaTub37C (gamma-Tubulin at 37C)
- jvl (javelin-like)
- Khc (Kinesin heavy chain)
- kl-2 (male fertility factor kl2)
- kud (kuduk)
- l(3)mbt (lethal (3) malignant brain tumor)
- Lam (Lamin)
- LamC (Lamin C)
- mael (maelstrom)
- msn (misshapen)
- polo (polo)
- Rok (Rho kinase)
- sqh (spaghetti squash)
- ssh (slingshot)
- tacc (transforming acidic coiled-coil protein)
- tsu (tsunagi)
- wisp (wispy)
- yuri (yuri gagarin)

GO term: nucleus localization
Any process in which the nucleus is transported to, and/or maintained in, a specific location within the cell.
Identifier: GO:0051647
Synonyms: cell nucleus localization; establishment and maintenance of nucleus localization; localization of nucleus; nucleus localisation
Parent terms: is a organelle localization
Child terms with annotated genes: nuclear migration (47); nurse cell nucleus anchoring (1); oocyte nucleus localization involved in oocyte dorsal/ventral axis specification (11)
